growth auxotrophic for uracil
Schizosaccharomyces pombe, PomBase single-locus phenotype annotations

Auxotrophy in which a cell is unable to synthesize uracil, and therefore requires uracil in the medium for vegetative cell growth.

Identifier: FYPO:0001012
Synonyms: growth auxotrophic for uracil during vegetative growth; uracil auxotrophy
Parent terms: is a auxotrophy

Genes whose perturbation gives this phenotype (6):
- liz1 (plasma membrane pantothenate transmembrane transporter Liz1): liz1- (unknown, Not assayed or wild type, cell growth assay) PMID:9950674
- ura4 (orotidine 5'-phosphate decarboxylase Ura4): ura4delta (deletion, cell growth assay) PMID:23555823; ura4delta (deletion, cell growth assay) PMID:15546162; ura4delta (deletion, cell growth assay) PMID:3241625; 6 more
- ura3 (dihydroorotate dehydrogenase): ura3- (unknown, Not assayed or wild type, cell growth assay) PMID:17248775; ura3delta (deletion, cell growth assay) PMID:23555823; ura3delta (deletion, cell growth assay) PMID:22692683
- ura1 (bifunctional carbamoyl-phosphate synthase/aspartate carbamoyltransferase Ura1): ura1- (unknown, Not assayed or wild type, cell growth assay) PMID:17248775; ura1delta (deletion, cell growth assay) PMID:23555823
- ura2 (dihydroorotase Ura2): ura2delta (deletion, cell growth assay) PMID:23555823; ura2- (unknown, Not assayed or wild type, cell growth assay) PMID:17248775
- ura5 (orotate phosphoribosyltransferase Ura5): ura5- (unknown, Not assayed or wild type, cell growth assay) PMID:17248775; ura5delta (deletion, cell growth assay) PMID:23555823; ura5-108 (unknown, Not assayed or wild type, cell growth assay) PMID:22198627
